neuromast hair cell development
Danio rerio, FishEnrichr library Phenotype GeneRIF

Set type: genes linked to the term through PubMed papers that mention both

Genes (12):
slc26a2, msrb3, itga8, smad5, tgfb1a, prnpa, emx2, dre-mir-183, sox2, cdkn1bb, kremen1, pcdh15a
